Organism: Mus musculus
Source: miEAA, GO Annotations indirect mature

microRNAs (74):
- mmu-miR-106a-5p
- mmu-miR-106b-5p
- mmu-miR-1187
- mmu-miR-1192
- mmu-miR-1195
- mmu-miR-1199-5p
- mmu-miR-124-3p
- mmu-miR-129-5p
- mmu-miR-133a-3p
- mmu-miR-143-3p
- mmu-miR-145a-5p
- mmu-miR-146a-5p
- mmu-miR-149-5p
- mmu-miR-17-5p
- mmu-miR-181a-5p
- mmu-miR-183-5p
- mmu-miR-1896
- mmu-miR-1897-5p
- mmu-miR-190a-5p
- mmu-miR-19a-3p
- mmu-miR-204-5p
- mmu-miR-20a-5p
- mmu-miR-211-5p
- mmu-miR-216b-5p
- mmu-miR-23a-3p
- mmu-miR-24-3p
- mmu-miR-26a-5p
- mmu-miR-27a-3p
- mmu-miR-27b-3p
- mmu-miR-2861
- mmu-miR-3062-5p
- mmu-miR-3082-3p
- mmu-miR-3089-5p
- mmu-miR-30e-5p
- mmu-miR-335-3p
- mmu-miR-338-3p
- mmu-miR-340-5p
- mmu-miR-344b-3p
- mmu-miR-344d-3p
- mmu-miR-344e-3p
- mmu-miR-34c-5p
- mmu-miR-362-5p
- mmu-miR-370-3p
- mmu-miR-378b
- mmu-miR-3964
- mmu-miR-410-3p
- mmu-miR-425-5p
- mmu-miR-455-3p
- mmu-miR-465a-5p
- mmu-miR-465b-5p
- mmu-miR-465c-5p
- mmu-miR-466a-5p
- mmu-miR-466d-5p
- mmu-miR-466e-5p
- mmu-miR-466f-3p
- mmu-miR-466i-5p
- mmu-miR-466k
- mmu-miR-466l-5p
- mmu-miR-466p-5p
- mmu-miR-466q
- mmu-miR-467f
- mmu-miR-467g
- mmu-miR-495-3p
- mmu-miR-501-5p
- mmu-miR-5101
- mmu-miR-5135
- mmu-miR-541-5p
- mmu-miR-653-5p
- mmu-miR-669c-3p
- mmu-miR-673-5p
- mmu-miR-687
- mmu-miR-712-5p
- mmu-miR-9-5p
- mmu-miR-93-5p

microRNA set: positive regulation of ossification (GO:0045778)
